Organism: Mus musculus
Source: Gene Ontology annotations
Aspect: biological process
Evidence codes: IDA direct assay

Genes annotated directly (1):
- Shisa7 (shisa family member 7): involved in, IDA PMID:31601770

GO term: regulation of GABA-A receptor activity
Any process that modulates the frequency, rate or extent of GABA-A receptor activity.
Identifier: GO:0106040
Parent terms: is a regulation of signaling receptor activity
